DGIdb Drug Targets 2026
Organism: Homo sapiens
Source: Harmonizome
Sets of proteins targeted by drugs by data aggregation

RACGAP1, ESR1, ALDH1A1, NFE2L2 (ORTHOTOLIDINE)
ANXA1, NR3C1, HIF1A, NFE2L2, AR (DESOXIMETASONE; Dexamethasone in which the hydroxy group at the 17alpha position is substituted by hydrogen. A synthetic corticosteroid with glucocorticoid activity, it is used as an anti-inflammatory and anti-pruritic in the treatment of various skin disorders, including skin allergies and psoriasis. (Chemical Entities of Biological Interest Ontology, CHEBI_691037))
EYA2, NR1H4, SMAD3, VDR, AR (FLUAZINAM; A member of the class of aminopyridines that is 2-amino-5-(trifluoromethyl)pyridine in which one of the amino hydrogens is replaced by a 3-chloro-2,6-dinitro-4-(trifluoromethyl)phenyl group. A fungicide used to control grey mould, downy mildew and other fungal pathogens. (Chemical Entities of Biological Interest Ontology, CHEBI_81843))
CNR1, CACNA1B, OPRM1 (NP118809)
NR1H4 (GW4064)
AVPR1A, OXTR, AVPR2, HTR2B (BALOVAPTAN)
ADRA1A (BESIPIRDINE)
DOT1L, DNMT3A, KMT2A (PINOMETOSTAT)
THPO, ALDH1A1, TP53, CYP1A2, CYP3A4 (FUROXAN)
ADRA2B, ADRA2A, ADRA2C (BRIMONIDINE TARTRATE)
C3AR1 (ORYZATENSIN)
AURKC, AURKA, AURKB (MK-6592)
RECQL, APEX1, HPGD, KDM4E, MAPT, VDR (HEMATOXYLIN)
C5AR1 (C089)
REN, ABCB1 (ALISKIREN)
ADORA3 (MRS7799)
TLR3 (POLY ICLC)
ADA, CYP1A1 (ANTIMALARIAL AGENT)
ZHX2, ARAF, BRAF, RAF1, NRAS (TOVORAFENIB)
AR (TAZOBACTAM SODIUM)
TARDBP, AR (ENILCONAZOLE; A racemate comprising equimolar amounts of (R)- and (S)-enilconazole. A fungicide used to control a wide range of fungi including Tilletia and Helminthosporium spp. on fruit, vegetables and ornamentals. It is also used in veterinary medicine as a topical antimycotic. (Chemical Entities of Biological Interest Ontology, CHEBI_81927))
DPP7 (UAMC00039)
PDE2A (CP-461)
ADRB2, ADRB3, ADRB1 (FENOTEROL)
BTK, YES1 (SPEBRUTINIB)
ADORA1 (L-97-1)
PTGS2, RGS4, ALDH1A1, CYP2C19, CYP1A2, CYP2D6 (NS-398; A C-nitro compound that is N-methylsulfonyl-4-nitroaniline bearing an additional cyclohexyloxy substituent at position 2. (Chemical Entities of Biological Interest Ontology, CHEBI_73458))
ADRA2C (PROPYLHEXEDRINE)
AR ((R)-BICALUTAMIDE)
ADCYAP1R1, VIPR2, VIPR1 (PACAP-38)
